Gene set: MP_DECREASED_BONE_OSSIFICATION
Species: Mus musculus
Database: MSigDB 2026.2.Mm, Mammalian Phenotype Ontology
Description: decrease in the formation of bone or of a bony substance, or the conversion of fibrous tissue or of cartilage into bone or a bony substance
Exact source: MP:0020040

Members (38):
- Ano6 (anoctamin 6)
- Cilk1 (ciliogenesis associated kinase 1)
- Flnb (filamin, beta)
- Il11 (interleukin 11)
- Asap1 (ArfGAP with SH3 domain, ankyrin repeat and PH domain1)
- Mgp (matrix Gla protein)
- Drg2 (developmentally regulated GTP binding protein 2)
- Ifngr1 (interferon gamma receptor 1)
- Kl (klotho)
- Creb3l1 (cAMP responsive element binding protein 3-like 1)
- Esr1 (estrogen receptor 1 (alpha))
- Lrp5 (low density lipoprotein receptor-related protein 5)
- Wdr4 (WD repeat domain 4)
- Dpp3 (dipeptidylpeptidase 3)
- Cebpb (CCAAT/enhancer binding protein beta)
- Id4 (inhibitor of DNA binding 4)
- Nell1 (NEL-like 1)
- Col1a1 (collagen, type I, alpha 1)
- Isg15 (ISG15 ubiquitin-like modifier)
- Col12a1 (collagen, type XII, alpha 1)
- Adipoq (adiponectin, C1Q and collagen domain containing)
- Ly6a (lymphocyte antigen 6 family member A)
- Fam210a
- Atp6v1h (ATPase, H+ transporting, lysosomal V1 subunit H)
- Naca (nascent polypeptide-associated complex alpha polypeptide)
- Kdm6b (KDM1 lysine (K)-specific demethylase 6B)
- Fzd9 (frizzled class receptor 9)
- Alkbh1 (alkB homolog 1, histone H2A dioxygenase)
- Bmncr (bone marrow associated noncoding RNA)
- Nipbl (NIPBL cohesin loading factor)
- Mtnr1a (melatonin receptor 1A)
- Med31 (mediator complex subunit 31)
- Clec11a (C-type lectin domain family 11, member a)
- Plekhm1 (pleckstrin homology and RUN domain containing M1)
- Itgb2 (integrin beta 2)
- Nedd4 (neural precursor cell expressed, developmentally down-regulated 4)
- Fstl1 (follistatin-like 1)
- Crtap (cartilage associated protein)
